# Crus II, left, lateral hemisphere

Organism: Homo sapiens
Source: Harmonizome dataset Allen Brain Atlas Adult Human Brain Tissue Gene Expression Profiles
Set type: tissue
Association: gene-tissue associations by differential expression of gene across tissues
Measurement: gene expression by microarray

High expression (1641):
SLC66A1 POLE TRIM72 NPIPB15 BRME1 LOC728175 FBXL6 ZBED4 ARAP3 CNBP LAMA5 CAPN15 NBPF11 LOC150776 ATXN7 PAGR1 PILRA CTBP2 CROCCP2 ACKR1 JMJD7-PLA2G4B RBM25 ZNF134 C20orf203 DVL2
TFAP2E KDM6B EP300 SDF4 ZC3H4 SMPD4 KANSL1 PLXNB2 WRAP73 SLC75A1 LRRC37BP1 NUP160 SPMIP10 GNB3 PLCG1 HPS4 ZNF589 SLC4A5 SVEP1 LINC01000 PTCH1 ZNF562 ZNF559 FNBP4 SLC26A5
SETD2 EPB41L5 SECISBP2 BSDC1 LOC645937 PAN2 PILRB GPT LOC100129616 BRD1 ORM1 LUC7L3 SPEN FUS PLGLB2 ABCA5 BAZ2A ZNF337 ZFYVE26 LCOR DCAF1 BPTF LOC100131510 CSK MAML1
CRAMP1 NBPF15 FAM193A FOXN3 TBC1D20 KHDC4 HNRNPM AP4B1 ACVR2B AXIN1 AFG3L1P ZNF232 CIRBP EMC3-AS1 ARID2 MTERF2 ARFGEF3 SUSD6 CCDC88B LOC100133299 CPT1B TRIM28 ZNF566 RAF1 POLA2
NISCH CUL7 PLGLB1 PLK1 TPCN1 ANKHD1 NAT9 MBTPS1 MPP4 RCE1 ILF3 TAF4 DROSHA HSF4 FAM13A-AS1 PCBP4 FGF17 ZNF611 TLE5 MCF2L DKFZP586I1420 ZBTB34 LINC01089 USP47 IL16
GCN1 BCL9L LAS1L PKD1P1 FPGS FOXJ2 SLC2A11 SETDB1 ANKZF1 CTDSP2 MYO5C TSC2 ZXDC CATSPER2 CATSPER2P1 USP44 MRNIP EZH1 KDM4C TRIM50 WAC CIC SMARCD2 PAN3 YTHDC1
PDXDC2P JMJD7 DHX9 CATSPERG VPS53 NCOA6 SNRNP48 EIF2S2 ACP7 HMGXB4 RNF112 RAX2 CICP26 MED24 UBTF ICE2 PCCA FLYWCH1 SLX4 DPH7 STK10 URB2 ABCC10 CTBP2P4 ZNF74
ABLIM1 INO80 AMBRA1 DNAJC17 LOC90834 SETD1A DIDO1 PDIA2 PDCD6IPP2 SRRT SMC3 PCBP2 FGF14 NAA60 PDC LINC01530 PIGG LTA4H BTBD7 TLE2 ZNF212 UBA2 U2SURP TPT1-AS1 SPRY2
NUP188 GGA2 AKR7A2P1 HARS2 RBM39 H2BW4P SETD5 ZBTB39 SETD1B ZRSR2 NFKBID HDAC10 VPS26A SPINT1 NANOG SUZ12 LOC171391 TBC1D3 SULT1A4 LINC00265 PKN2 LINC01560 ZNF551 NSD1 FUT4
GPAT4 MEG3 ATG2A ZNF281 H2BW2 SNRNP200 USP42 RBM15 ANKRD23 COG2 PRPF38B TCEA2 MTCL1 RBM14 GPLD1 SFI1 NPIPB5 CIDEB RC3H1 TBC1D3F PRKCZ CENPM RMP64 SLC2A14 ANKRD6
ZNF501 TULP3 HNRNPA1P33 NUAK2 PRPF39 ZNF304 MKNK1 ZSCAN25 BEGAIN INSR DEPP1 MARCKS TMEM81 CRYGS INPP5E ZNF282 DDX39B CCNP NOL11 GPATCH8 LOC100132240 TOB2 UHRF2 ZNF767P AKAP9
MTMR3 ERCC5 TTC31 APRG1 UBE2C NRM TXNDC11 SRSF11 CHD4 CRIP3 GATAD2B NSMAF ATAD5 ZNF671 TOR1B MDGA1 NBPF1 SP2 SOX4 MUS81 NUP98 RSAD1 GGA1 ANKMY1 NUP210
CROCC SEC24A PIDD1 NPIPB4 ERCC3 PTPN18 CNPPD1 PCDHAC1 KMT2B CEP68 SRCIN1 COQ8B USP49 ARHGEF10L NANOGP1 PCDHGB8P GOLGA8A TYK2 DDX19B MKNK2 MTHFD1L TARBP1 EPG5 NSUN5P1 H1-10
CFP DCAF15 RGS11 ANKRD36B RALGDS PCIF1 NPFF AFTPH RBM4B KDM3B BICRAL FREM1 PRSS55 EEFSEC H3-3B TOP2B MAP3K12 ELL3 C9orf153 LOC442572 TTC17 PISD SART3 PHRF1 MED23
RNF146 TRIM7 KAT7 MROH8 MAP2K3 QSOX2 NKTR ESCO1 LOC100288893 ANKRD12 BAK1 MLXIP USP32P2 BTG1 ZNF384 USPL1 SF1 HDHD3 CARMIL3 ZNF136 ADAMTS16 HDAC6 ENTR1 NCAPD3 PUM2
UIMC1 TGM1 GNA11 STK38 ANK3 CCDC183 COL13A1 SS18L1 CNNM3 ZNF251 MYO1C PREB L1TD1 PDCD7 MBTD1 DENND4C ZNF12 AMY1B HECTD1 SSH1 GFOD3P KHDC3L UBR4 HCG27 C14orf132
TCF19 ARVCF PER3 VPS45 DDX55 STK11 CIART RESF1 SEMA4C LOC114224 SNHG7 TMED4 ZNF34 ANKK1 PHACTR4 CDC25B FLJ42627 E2F4 CEP131 WDR33 NRXN3 CAMSAP1 PHF2 TRMT2A SLTM
RCOR1 RASSF1 COQ8A PXN RHOD ANKS6 LOC346329 NVL FANCM NUP205 KMT2E P2RX4 WRNIP1 ZNF552 SQSTM1 KLF11 CDC42EP4 PVRIG BAG5 RNF115 TLX3 MDC1 MXD4 KAZN PROSER1
PNISR MED13L DNMT1 TBCCD1 SYNE2 LIPJ MGAT4B CENATAC AMER3 NXPH3 CLIP1 ULK2 POLG2 COLGALT1 SFPQ FANCE RSBN1L EPC2 F2 DSCR10 C3orf62 SIRT1 ZNF761 L3HYPDH SMC1A
POM121L1P ZBED8L QRICH1 CATSPERQ REV3L DGCR8 KANSL2 CBR3 STX10 CC2D1A NUP107 DGKD PPIP5K1 ACSS2 FAM156A PRCD ZNF879 ATOSA NCOA5 RTL5 CREBZF PDE4DIP ZNF514 CCDC144NL HFM1
CLK4 RPS6KB1 CECR2 SFMBT1 MCM3AP POLDIP3 METTL17 TNPO3 DBIL5P TAF1C PRKAB2 COX19 CNOT2 PRPF3 WDR59 MYEF2 KBTBD4 RBM5 YEATS2 CHD8 RBBP6 NPIPB8 TGS1 FAM226A MICAL3
NXF1 BRAT1 LOC100289230 CARS2 NFATC3 ZDHHC7 ARAF LOC100506282 TARDBP TRA2B PER2 DDX47 BANP TSTD2 TNFRSF6B SRSF3 BEND3P3 LY6G5B RRAGD ZNF77 CTC1 OR13J1 ZRANB1 KMT5C GID8
NFRKB RSF1 MGA SSH3 RPIA MEPCE CTSF FBXO17 GRIK2 XRCC1 NPEPL1 C20orf204 PHC2 MTCL2 SART1 PURG LOC100287825 CCNL2 TAFAZZIN INTS10 METAP2 CNOT6 SLC27A3 POLG SLC25A34
ST7-OT3 INTS11 JMJD1C ZIC5 STRC JMJD6 CRTC2 ZNF266 ZNF76 LAMB2P1 AMY2A SLC44A3 ZNF347 C2orf68 CALN1 RLF CCNJL C11orf58 MSANTD2 AP1G2 PHTF1 DNMBP TXNRD2 GALNT12 TNRC6B
U2AF1 ABCC8 CCDC142 ZFC3H1 LTBP3 LOC100130357 PWWP2A CARD16 DEDD PRIM2 PI4KB NELFCD TRIB3 PCID2 MGC27382 CCNE1 NEMP1 ZNF222 MAP3K6 ZNF235 CCDC93 NUP54 HNRNPUL1 NSFP1 CRTAM
C10orf62 IL11RA SMC5 WAPL LAT IFNLR1 LMBR1L PCOLCE PPP4R3A RANBP10 ZNF250 USP37 SNRNP40 ARSJ SPON2 ALAS1 CCDC144A PALB2 RNF215 BTN2A2 MYT1 GSDMB ZNF491 POLR3E LOC100133920
SCMH1 CLK3 DMTF1 ERP44 PAXIP1 ZKSCAN8P1 GJC1 NOAZFP IGSF9B AP5B1 CNOT3 ARL17A TUT4 RGL2 REL RNF43 CCNL1 PABPN1L EPC1 AGAP4 EXPH5 PARP16 SLC25A42 ATXN2L PAG1
TTLL1 TTC7B FASTK TRAPPC8 FBXW4P1 MKRN2 NT5DC2 RFXAP NAB2 NFYA NSUN5 SON NTF3 SPECC1L TRMT10B ASB7 DOP1A MIEF1 DNMT3B SNAPC2 KIAA1614 PRC1 LUC7L2 LOC100132705 FIGNL2
NR2E3 BCAT2 NPM1 ZBED5 HNRNPA0 DCLRE1C MLLT10 PRRT2 ZNF211 MAP3K4 AKT2 ARHGEF39 ZFYVE28 SPSB2 UTP6 HS3ST3B1 DOK4 ZNF236 TDRD6 ANP32E LINS1 NIBAN3 MACF1 RBM12 BRD10
CNPY4 SUN1 OBI1 KCNK10 REV1 TAS2R20 TMCO6 ITPKC BEND3 CBS GABPB1-AS1 CCDC82 XKR6 WSCD1 ARMC8 ITGB1BP2 NPIPA5 MAD2L2 CHKB CHSY1 KLHDC4 NKAPD1 ZIK1 POFUT3 C2orf42
RXRB CTBP1 MED17 ABLIM3 LOC441728 ANKS3 MAMDC4 MTO1 TENT4B RRM2 POU2F1 SHMT1 RAD54L2 TIGD5 SLC22A5 AVIL RIC3 ELMO3 PDZD7 ZNF546 FCSK POGZ PRR14 RBCK1 PCDHA8
CLK2 SSTR5 GTPBP1 OTOP3 EEF2K ZNF585A KHDRBS1 REPS1 FANCA ZBTB44 CA1 ZBTB8A ZFAND2B DRAM2 ZNF749 ZNF143 RETREG3 FAAP100 TBC1D3P5 TIA1 KRT19 TEKT3 CASP8AP2 TINF2 UCKL1
ELL NPDC1 FUT2 ULK3 ARFGAP3 ASB3 TBL2 ZNF30 PARD6B CDK13 SSTR2 ALS2 SPSB3 NDP ABCC5 DDX56 BAGE ARMC7 ATRIP FRS3 APPL1 DDX27 NBPF8 SIN3A HNRNPD
ANKRD28 HNRNPA2B1 MICU2 TIMM22 GNPNAT1 PGBD1 UCK1 EDEM2 SNHG17 HDHD5 LOC646870 LCAT ZNF830 TENT4A LOC81691 NOD1 DDX11L5 EIF2B1 IGLL3P UBAP2 MICU1 UPF3B TPCN2 BRICD5 PRRC1
MAGI1 ZNF630 GSE1 BDP1 PPWD1 ARID4B CXXC1 CACNA1A NFIA NUP58 MED12 H3C13 KRTAP10-1 DHX38 DHX16 CHD7 GCNT1 PRDM1 H2BC18 CNKSR1 SYCE2 GPR171 PTCD1 RAD9A UNKL
MCPH1 GEMIN4 BAHCC1 CRY1 HNRNPA1P12 METTL3 EGFL8 MTG2 GYS1 RPP14 EXOSC8 AKT1 NCOA3 CCHCR1 LSM14A ZNF418 TMEM259 GAREM1 KAT6A NHEJ1 MICAL2 MAGIX ZNF398 DIS3 SPIN3
CA9 PLXNA2 ACD MORC2 TTI2 UNK GTF2E2 TRIM52 PCDHGB7 STH THUMPD2 GMEB1 IQSEC3P3 NBPF10 LOC441722 SFXN3 PLEKHM1 NOVA1 HNRNPA3 PCDHGA2 IARS1 CDH15 NR1D2 FKBP14 ZNF300P1
RDH5 LOC100131289 TUBGCP3 EVA1C RUFY2 SARM1 EPHB3 B4GALT1 TOP6BL RECQL4 SELENOO ZNF454 CUL4A CHD9 SLC25A43 SRGAP3 LOC100133315 FBXL5 OR10K1 HECTD4 GOLGA4 POP1 ZNF618 LMNB2 DDX11
DUSP12 SLC25A44 MGC16142 KAT8 IFFO2 PCDHGA5 LYG1 DCAF13P3 EBF1 CIAO3 ZNF300 HELQ PWP1 LRRC47 RPL32P3 H3C3 NFIX NBEAL2 LURAP1L DEGS2 DEPDC5 LINC00667 SMG1P1 USP4 ATAD2B
PDRG1 TAF2 TPRA1 RRM1 DUSP11 MALT1 RUNX1T1 SNW1 INPP5B SLC22A31 SNRNP35 IPO9 NR1D1 GON4L ENTR1P2 SMG1 R3HCC1L TRMT11 SEPTIN12 LEAP2 PYGB KNTC1 ZNF596 TIGD3 MCMBP
SLC16A9 KDM5C DGKE HMGN2 ZSCAN26 UPF1 PRDM4 SRSF1 CARMIL1 HYI CDH18 THAP7-AS1 ZNF586 VN1R1 DOT1L PRPF6 TRMT44 ASTE1 FBXW12 PCGF3 GRB7 TRAPPC11 PRRC2C PCM1 SRSF7
HNRNPA1 PGC TIGD6 B4GALT3 AMT TLL1 ZNF653 ZNF433 KMT5B MIR124-1HG PSIP1 DND1P1 MCM8 SYTL1 H3-5 ZNF564 ZNF692 PAPOLB CTDSPL2 AGAP9 LRRC75B FGF5 CPSF1 LRCH3 HAUS8
FANCC CHD1 C16orf86 SNHG12 POM121L9P TRIR PKNOX1 DOP1B RCOR3 ZNF408 RALGAPB TP53INP1 EDC4 ELK1 BCL6 POU5F2 AKAP8L RNF111 RBM4 MSH6 FBXL22 CTAG1B RPL23AP32 MIR4453HG PSG3
CEP295 EXO5 MFAP3 PDZK1 HINFP USP39 COG3 KIF1B GTF3C5 NEIL1 EMD TUG1 RHOT2 MED26 H3Y1 ASXL2 SLC35E4 POLR3F CDK4 ELP1 SPATA20 CSNK1A1 KIAA2013 TDRKH DAB1
ZHX3 MORC2-AS1 OSGEP ZC3H6 LNX2 MTF2 AFG2B ITFG2 TMEM109 ALMS1 MYH3 MORC3 TELO2 NAA35 SLC2A8 RELN ZNF441 AQR C2CD5 NUP153 LOC441204 PRPF8 DRAP1 YTHDF1 GABPB1-IT1
TRIM11 RRN3 SNORA70 CAD EBLN2 FBXO5 NKX2-1 PKN3 BRD8 CLASRP ZNF721 SRSF10 OBSL1 ZSCAN16 EIF3A CREB3L4 SYNE1 CHTF18 TPR CAPN10 NBPF3 SKI TNRC6C RINT1 SLC45A1
SEC14L1 ZNF792 MASP2 CDK8 CSNK2A3 SYCP2L CYP2R1 LRFN4 QTRT1 KLHL3 BNIPL ZFP30 WASH3P LHFPL6 H4C3 GTPBP2 CELF1 VPS72 ZNF205-AS1 PCDHGA11 PCDHGB3 DELE1 POLH THAP12 TSC22D3
CUZD1 HNRNPU PIGS GNRHR2 NAA16 ZKSCAN5 MED25 LYN ADAM19 ABCG4 IGHMBP2 ARNT ANKRD36C DCAF8 PURA TRIM33 XRN1 WDR6 RPS6KA4 AKAP12 MCM2 GAK ZSWIM1 SRGAP2C CTBP2P5
RBFA PRORSD1P CYP26B1 FAF2 FARP2 LYST MAPK15 MNAT1 ELMO2 ZNF292 GLCE ZBTB14 RNF144A ZNF318 PSD3 ZNF781 RIC1 ZNF439 CALML4 TUBGCP6 ZNF506 PPP1R35 ANKRD10 GRK4 ENO2
ST18 MATCAP1 GAS1 WASF3 SUPT16H HNRNPH1 SPTB FASN RBM10 CHAF1B DEDD2 PPP2R5B RDM1 ACTR5 SEMA3G INTS4 EPM2AIP1 NFX1 SLC25A41 ZFY ZBTB6 SEC24B RNF166 SLC8A2 POLR2B
RBM26 KLHL20 SMURF2 COG4 RMND5A RBBP4 TOP3A EED GRIN2C SULT1A2 NSMCE4A DCPS CCS CEP78 PDLIM2 IPO5P1 ZC3H11A ZNF429 SEC16A ZNF28 GCC1 ZNF142 LAMB1 ZNF655 IDUA
FBXL12 SEC31B BRWD3 ZCCHC14 RBL1 NAE1 MPP3 TXNL4B COL27A1 BCLAF1 IL11 BTNL2 KAT5 ZNF473 P3H3 PDPR EDRF1 SCRIB AAAS CSPP1 SF3A1 RSBN1 LINC01341 TMEM128 ASPHD2
GALNT5 ZSCAN32 MARCHF9 MUTYH ERC1 GALNT7 GPATCH1 MGC27345 ZNF789 XRRA1 SCAF8 FBXO31 SPDYE5 SOCS5 RAB26 LINC00615 VPS35L ZNF534 ABT1 ZNF827 SOX12 TEX10 SNRK TARBP2 MRPS5
UAP1 LIN7C NUMA1 ZNF207 PTEN CLP1 ZNF598 VIPAS39 PCDHA1 RBM38 FSCN3 SLC9A5 OGA APAF1 TBC1D2B ZNF776 ZBED8 SRCAP SCNN1G LINC00115 GRAMD1A ERVW-1 POLR1E GLE1 UNC80
USP15 ZDHHC18 TSPAN9 MAGEE2 KCNJ12 ABCD4 ATF6B ZNF528 CEP95 PYDC1 MAB21L1 LINC00526 NOP2 BAZ1B HIPK1 PRPSAP2 SHPRH ZNF644 TMEM62 SEPTIN9 LMNB1 TMEM39A UNCX ZNF786 MRFAP1L1
APOO P4HA3 LOC100287869 ACSF2 MGRN1 EWSR1 NUP62 KATNBL1 EDEM3 MANBA MAN2C1 ATAD3B ABTB1 BARHL2 GRM4 C1orf35 MBD6 SASS6 DENND2B ZC3H7A CHTOP PPP6R2 MBD5 FAM131C MIIP
USP19 RPL18 WDCP NT5C INO80D CRB1 CTCF DACT1 DONSON CD209 CTBS ZFP14 DDB2 NRXN2 ZFP82 SCN2A DCP1A NAPRT CHD1L USP1 DHX15 ZNF148 SND1 TNNC1 POLR1D
FBXW10 SRRM1 HAUS3 ZNF133 TRNAU1AP LOC646670 ZFP91 CPNE1 AKAP1 PTK2B SLC26A10P SYCP3 MMS19 YY2 CRK LOC283588 NOXA1 LRCH1 DENND4A MED22 ARSG SGF29 UNC79 CHAMP1 NSD3
MAPK14 KCNRG PLA2R1 ZNF782 ATP8B2 REC8 MBIP ELF2 B4GALNT4 PPP1R3E ISG20L2 GTF2H4 SLC52A2 MMP24 COG7 RFLNB ZNF397 TMUB2 MOB3C TSPAN4 GLIDR USP34 EIF2S3 ZGRF1 SHMT2
LINC00900 SSRP1 TOPORS BCL2L1 MST1R XPO1 ZNF629 ZP1 RADIL HPX PLK5 PCBP1 CBLN3 ALPL ZNF320 HPCAL1 MAP3K3 PCDHB15 ZKSCAN4 CGN DDX46 FAM241B ZNF335 HNRNPDL UBN1
YJU2B PHF3 BMP1 COL7A1 ZSWIM5 TIGD2 EIF2A KCTD6 AGO2 NGDN IGSF21 FBXO4 ZNF700 PDE3B FLJ37201 CICP22 THOC2 ZNF154 FANCG PUS3 CUL3 DISP2 SLC35F4 C11orf68 ING4
LOC100288367 IRF6 SCAND2P RASSF7 USP3 E4F1 ZNF451 CHDH MEIS1 NAB1 MRPL43 RPL4 DCP1B SPOP PRKRIP1 NUP42 HS3ST1 DENND6A BACH2 TNK1 FAAH2 LYSMD3 WDR90 TRAK1 TLCD3A
TRIM46 PURB TRANK1 IFFO1 ETV1 CASC3 BOD1L1 TMEM25 SEMA6C DCP2 FAM13A RBAK TIAM1 KPTN DAZAP1 PPP6R3 ALDH1L2 QRICH2 THSD1 ZNF407 GARRE1 MCU DCLRE1B FABP7 UQCC4
ZNF112 PDK2 LOC202181 MAPKBP1 WSCD2 TNFSF9 NSUN2 ADCK5 IRS1 YIPF7 BCL7A SMYD4 GPSM1 IKBKG DDX17 LINC00999 HSD17B13 GDPD3 KDM5A NRBP1 CAND1 H3C11 SLC37A3 STAG1 UTP18
TPM4 ZIC2 MED1 CSNK1E HNRNPA1P35 L3MBTL2 LOC100288315 SUMO2 GPBP1 PRPF31 SNX15 SVBP SPTBN4 DDX5 LINC02078 RPS6KL1 FLJ45513 ZNF627 ENPP3 USP27X MROH1 PPFIA4 BDH1 NR2F2-AS1 LINC00473
PKD1 SLC39A1 PODNL1 ANP32A TMEM145 DDIT4 SMG6 TNFRSF25 CRYZL1 EXOSC10 IQSEC3 PPT2 NOC2L HMGN2P46 MST1 WHAMMP3
